Slender Build
Homo sapiens, Harmonizome dataset DisGeNET Gene-Phenotype Associations

Asthenic habitus refers to a slender build with long limbs, an angular profile, and prominent muscles or bones. (Human Phenotype Ontology, HP_0001533)

Link: https://www.disgenet.org/browser/0/1/0/C1850573
Set type: phenotype
Association: gene-phenotype associations curated from genetic association studies
Measurement: genetic association by data aggregation from genome-wide association and other genetic association studies

Genes (31):
- NONO (non-POU domain containing octamer binding)
- NSDHL (NAD(P) dependent 3-beta-hydroxysteroid dehydrogenase NSDHL)
- WRN (WRN RecQ like helicase)
- GRIA3 (glutamate ionotropic receptor AMPA type subunit 3)
- FBN2 (fibrillin 2)
- TGFB1 (transforming growth factor beta 1)
- DNA2 (DNA replication helicase/nuclease 2)
- TIMM50 (translocase of inner mitochondrial membrane 50)
- TYMP (thymidine phosphorylase)
- PDE8B (phosphodiesterase 8B)
- MYPN (myopalladin)
- MED12 (mediator complex subunit 12)
- COL6A2 (collagen type VI alpha 2 chain)
- KBTBD13 (kelch repeat and BTB domain containing 13)
- POLG (DNA polymerase gamma, catalytic subunit)
- SARS1 (seryl-tRNA synthetase 1)
- FARSB (phenylalanyl-tRNA synthetase subunit beta)
- TPM2 (tropomyosin 2)
- PEX6 (peroxisomal biogenesis factor 6)
- TPM3 (tropomyosin 3)
- PDE11A (phosphodiesterase 11A)
- COL6A1 (collagen type VI alpha 1 chain)
- PRKACA (protein kinase cAMP-activated catalytic subunit alpha)
- COL6A3 (collagen type VI alpha 3 chain)
- KLHL41 (kelch like family member 41)
- STRADA (STE20 related adaptor alpha)
- PRKAR1A (protein kinase cAMP-dependent type I regulatory subunit alpha)
- POLR3A (RNA polymerase III subunit A)
- NEB (nebulin)
- TUBB4A (tubulin beta 4A class IVa)
- ACTA1 (actin alpha 1, skeletal muscle)
